Organism: Homo sapiens
Source: miEAA, miRTarBase mature

microRNAs (1):
- hsa-miR-124-3p

microRNA set: DNAH5
